Poecilia formosa: curated Gene Ontology annotations
Source: UniProt-GOA
Evidence codes: ISS sequence or structural similarity

defense response to Gram-positive bacterium (biological process, GO:0050830)
- A0A087YSE1 (Histone H2A): involved in, ISS
- A0A087YQB6 (Histone H2A): involved in, ISS
- A0A087YBT0 (Histone H2A): involved in, ISS
- A0A087YS86 (Histone H2A): involved in, ISS
- A0A087YI48 (Histone H2A): involved in, ISS
- A0A087YRU2 (Histone H2A): involved in, ISS

innate immune response (biological process, GO:0045087)
- A0A087YSE1: involved in, ISS
- A0A087YQB6: involved in, ISS
- A0A087YBT0: involved in, ISS
- A0A087YS86: involved in, ISS
- A0A087YI48: involved in, ISS
- A0A087YRU2: involved in, ISS

mesenchyme migration (biological process, GO:0090131)
- A0A087YBH9 (ACTC protein): involved in, ISS
- A0A087XHC2 (Actin alpha 2, smooth muscle): involved in, ISS

positive regulation of gene expression (biological process, GO:0010628)
- A0A087YBH9: involved in, ISS (has input UniProtKB:E1C3A6)
- A0A087XHC2: involved in, ISS (has input UniProtKB:E1C3A6)

protein sumoylation (biological process, GO:0016925)
- A0A087YII9 (Small ubiquitin-related modifier): involved in, ISS

response to antibiotic (biological process, GO:0046677)
- A0A087YB62 (Histidine kinase/HSP90-like ATPase domain-containing protein): involved in, ISS
- A0A096MHW4 (Histidine kinase/HSP90-like ATPase domain-containing protein): involved in, ISS

response to cold (biological process, GO:0009409)
- A0A087YB62: involved in, ISS
- A0A096MHW4: involved in, ISS

response to estrogen (biological process, GO:0043627)
- A0A087YLP8 (Histidine kinase/HSP90-like ATPase domain-containing protein): involved in, ISS (occurs in liver)

response to heat (biological process, GO:0009408)
- A0A087YB62: involved in, ISS
- A0A096MHW4: involved in, ISS

response to light stimulus (biological process, GO:0009416)
- A0A087X2K0 (Guanine nucleotide binding protein (G protein), alpha transducing activity polypeptide 1): involved in, ISS (part of pinealocyte; part of pineal body)

skeletal muscle satellite cell migration (biological process, GO:1902766)
- A0A087YHV7 (Ras homolog family member C): involved in, ISS
- A0A087X4J2 (Ras homolog family member C): involved in, ISS
- A0A087X2Z8 (Ras homolog family member A): involved in, ISS
- A0A087YMC2 (Ras homolog family member A): involved in, ISS
- A0A096M1Y0 (Ras homolog family member C): involved in, ISS

wound healing, spreading of cells (biological process, GO:0044319)
- A0A087YHV7: involved in, ISS
- A0A087X4J2: involved in, ISS
- A0A087X2Z8: involved in, ISS
- A0A087YMC2: involved in, ISS
- A0A096M1Y0: involved in, ISS

calcium ion binding (molecular function, GO:0005509)
- A0A087XE68 (Troponin C, slow skeletal and cardiac muscles): enables, ISS
- A0A087XTY9 (Troponin C, slow skeletal and cardiac muscles): enables, ISS

membrane destabilizing activity (molecular function, GO:0140912)
- A0A087YSE1: enables, ISS
- A0A087YQB6: enables, ISS
- A0A087YBT0: enables, ISS
- A0A087YS86: enables, ISS
- A0A087YI48: enables, ISS
- A0A087YRU2: enables, ISS

transcription corepressor activity (molecular function, GO:0003714)
- A0A087XD45 (Histone deacetylase 3): enables, ISS

apical plasma membrane (cellular component, GO:0016324)
- A0A087XVC2 (H(+)-transporting two-sector ATPase): located in, ISS
- A0A087YN28 (H(+)-transporting two-sector ATPase): located in, ISS

cell body (cellular component, GO:0044297)
- A0A087YBH9: located in, ISS (part of mesenchymal stem cell)
- A0A087XHC2: located in, ISS (part of mesenchymal stem cell)

cytoplasm (cellular component, GO:0005737)
- A0A096LUU9 (Eukaryotic translation initiation factor 2 subunit 1): located in, ISS
- A0A087YB62: located in, ISS
- A0A087YLP8: located in, ISS (part of liver)
- A0A096MHW4: located in, ISS
- A0A087YC03 (GTPase KRas): located in, ISS
- A0A087YBH9: located in, ISS (part of mesenchymal stem cell)
- A0A087XHC2: located in, ISS (part of mesenchymal stem cell)

cytoskeleton (cellular component, GO:0005856)
- ACTG1 (Beta-actin): located in, ISS
- A0A087XFW3 (Beta-actin): located in, ISS

dense body (cellular component, GO:0097433)
- ACTG1: located in, ISS
- A0A087XFW3: located in, ISS

extracellular region (cellular component, GO:0005576)
- A0A087YSE1: located in, ISS
- A0A087YQB6: located in, ISS
- A0A087YBT0: located in, ISS
- A0A087YS86: located in, ISS
- A0A087YI48: located in, ISS
- A0A087YRU2: located in, ISS

filopodium (cellular component, GO:0030175)
- A0A087YBH9: located in, ISS (part of mesenchymal stem cell)
- A0A087XHC2: located in, ISS (part of mesenchymal stem cell)

focal adhesion (cellular component, GO:0005925)
- ACTG1: located in, ISS
- A0A087XFW3: located in, ISS

lamellipodium (cellular component, GO:0030027)
- A0A087YBH9: located in, ISS (part of mesenchymal stem cell)
- A0A087XHC2: located in, ISS (part of mesenchymal stem cell)

membrane (cellular component, GO:0016020)
- A0A087X2K0: located in, ISS (part of pinealocyte; part of pineal body)

nucleus (cellular component, GO:0005634)
- A0A087YB62: located in, ISS
- A0A087YLP8: located in, ISS (part of liver)
- A0A096MHW4: located in, ISS

plasma membrane (cellular component, GO:0005886)
- ACTG1: located in, ISS
- A0A087XFW3: located in, ISS
- A0A087YC03: located in, ISS
